Organism: Mus musculus
Source: Gene Ontology annotations
Aspect: biological process
Evidence codes: IEA electronic annotation; ISO sequence orthology

Genes annotated directly (1):
- Cbx2 (chromobox 2): involved in, IEA; ISO

Further genes annotated to more specific terms (279):
Abcb1a, Abcb1b, Abcg2, Ace, Acvr2a, Adam18, Adam1a, Adam1b, Adam2, Adam20, Adam21, Adam24, Adam25, Adam26a, Adam26b, Adam29, Adam3, Adam32, Adam34l, Adam39, Adam5, Adam6b, Adamts1, Adcyap1, Adgrg1,
Adrm1, Afp, Ago4, Agt, Ahr, Ahsg, Akap8, Akap9, Amh, Amhr2, Angpt1, Ar, Arid4a, Arid4b, Arid5b, Arrb1, Arrb2, Aspm, Atm, Atn1, Atrx, Axdnd1, Bax, Bcas2, Bcl2,
Bcl2l1, Bcl2l11, Bcl2l2, Bik, Bmp4, Bmpr1b, Bok, Brca2, Brip1, Casp2, Casp3, Cbl, Ccdc182, Ccnd1, Ccno, Cd2ap, Cebpb, Cga, Cited2, Col9a3, Crkl, Csmd1, Cst3, Ctnna1, Ctsl,
Cyp19a1, Dach1, Dach2, Dhh, Dmc1, Dmrt1, Dmrta1, Dnaaf11, Dnaaf3, Edn2, Eif2b2, Eif2b4, Eif2b5, Eif2s2, Ercc1, Ereg, Ermp1, Esr1, Esr2, Fanca, Fancb, Fance, Fancf, Fancg, Fer,
Fgf7, Fgf8, Fgf9, Flna, Fndc3a, Foxc1, Foxl2, Foxo3, Fshb, Fshr, Fst, Fzd4, Gas2, Gata1, Gata3, Gata4, Gata6, Gfra1, Gja1, Gm17266, Gmnc, Gpr149, Grk2, Hesx1, Hmga2,
Hmgb2, Hoxa10, Hoxa11, Hoxa9, Hsd17b4, Hyal3, Icam1, Idh1, Immp2l, Ing2, Inha, Inhba, Inhbb, Insl3, Insl6, Insr, Irx5, Itgav, Jmjd1c, Kdm5a, Kdr, Kif18a, Kit, Kitl, Klhl10,
Lep, Lfng, Lhb, Lhcgr, Lhfpl2, Lhx8, Lhx9, Lrp2, Lsm14b, Mamld1, Map7, Mcidas, Mettl13, Mmp14, Mmp19, Mmp2, Msh2, Msh4, Myh9, Nanog, Ncoa1, Nefh, Nhlh2, Nkx2-1, Nkx3-1,
Nobox, Nos3, Notch1, Nppc, Npr2, Nr0b1, Nr2f2, Nr3c1, Nr5a1, Nr5a2, Nrip1, Ntrk1, Nup107, Nup210l, Nupr1, Oas1d, Odad3, Osr1, Patz1, Pcyt1b, Pde4d, Pdgfra, Pgr, Phb1, Pla2g4a,
Plekha1, Prdx4, Prps1, Ptprn, Ptx3, Qsox2, Rab13, Rad21l, Rara, Rbp4, Rdh10, Rec8, Ren1, Rhobtb3, Rnase10, Rxfp2, Safb2, Scaper, Schip1, Scx, Serpinb6a, Serpine1, Sf1, Sfrp1, Sfrp2,
Sgms1, Sgpl1, Sirt1, Six3, Six4, Slit2, Slit3, Smad4, Sod1, Sohlh1, Sohlh2, Sox3, Sox8, Sox9, Spata2, Spink2, Spo11, Sprr2d, Src, Srd5a1, Srd5a2, Sry, Star, Stat5a, Stat5b,
Taf4, Tbc1d20, Tcf21, Tesc, Tex11, Tex19.1, Tex19.2, Tfap2c, Tgfb2, Tgfbr1, Tiparp, Tlr9, Tmf1, Tnfaip6, Trp63, Tsx, Ubb, Ube3a, Vegfa, Vgf, Wdr19, Wdr48, Wnt2b, Wnt4, Wnt5a,
Wt1, Ybx3, Zfp830, Zfx

GO term: development of primary sexual characteristics
The process whose specific outcome is the progression of the primary sexual characteristics over time, from their formation to the mature structures. The primary sexual characteristics are the testes in males and the ovaries in females and they develop in response to sex hormone secretion.
Identifier: GO:0045137
Parent terms: is a developmental process involved in reproduction; part of multicellular organism development; part of sex differentiation
Child terms with annotated genes: gonad development (276); development of primary female sexual characteristics (132); development of primary male sexual characteristics (172)
